hsa-miR-10a
Homo sapiens, miRecords validated targets

Validated targets (4):
- HOXA1 (homeobox A1): PMID 16549775
- SRSF1 (serine and arginine rich splicing factor 1): PMID 21118818, 20506192
- TRA2B (transformer 2 beta homolog): PMID 21118818
- USF2 (upstream transcription factor 2, c-fos interacting): PMID 19074828
